Arl6ip5 (ADP-ribosylation factor-like 6 interacting protein 5)
Mus musculus, TFLink, small-scale evidence

Targets (2):
- Parp1 (poly (ADP-ribose) polymerase family, member 1): inferred by curator [TRRUST]; PMID 29087512, 17462538
- Xrcc1 (X-ray repair complementing 1): inferred by curator [TRRUST]; PMID 29087512, 17462538
